# Cell-extracellular Matrix Interactions R-HSA-446353

Organism: Homo sapiens
Source: Enrichr library Reactome 2022
Set type: genes taking part in a curated pathway
Resource: https://reactome.org/download-data

Genes (16):
- RSU1 (Ras suppressor protein 1)
- PARVA (parvin alpha)
- ILK (integrin linked kinase)
- FLNA (filamin A)
- TESK1 (testis associated actin remodelling kinase 1)
- FBLIM1 (filamin binding LIM protein 1)
- LIMS2 (LIM zinc finger domain containing 2)
- ITGB1 (integrin subunit beta 1)
- ACTN1 (actinin alpha 1)
- FLNC (filamin C)
- ARHGEF6 (Rac/Cdc42 guanine nucleotide exchange factor 6)
- PARVB (parvin beta)
- VASP (vasodilator stimulated phosphoprotein)
- LIMS1 (LIM zinc finger domain containing 1)
- PXDN (peroxidasin)
- FERMT2 (FERM domain containing kindlin 2)
